Organism: Homo sapiens
Source: Enrichr
Each entry lists genes taking part in a curated pathway.

ACE2, ACE, CYP27B1, CYP2R1, AGTR2, AGTR1, REN, AGT (Non Classical Role Of Vitamin D WP5133)
TBXAS1, EPHX2, PTGS1, PTGS2 (Arachidonic Acid AA ARA Oxylipin Metabolism WP5155)
HMGCL, HMGCS2, OXCT1, BDH1, ACAT1 (Disorders In Ketone Body Synthesis WP5175)
SPTLC1, SPTLC2, KDSR, SPHK2, SPHK1, ASAH1, SGPP2, SGPP1 (Biosynthesis And Turnover Of 1 Deoxy Sphingoid Bases WP5179)
SLC11A2, SLC31A1, ATP7B, ATP7A (Copper Metabolism WP5189)
OAT, GAMT, SLC6A8, GATM, CKB (Creatine Pathway WP5190)
PKM, PDP1, SLC16A1, LDHA, SLC2A1, HK1, PDK1, PFKP (Glucose Metabolism In Triple Negative Breast Cancer Cells WP5211)
PSAT1, SLC2A1, SLC1A5, PHGDH, GLS, SLC7A11, PSPH (Amino Acid Metabolism In Triple Negative Breast Cancer Cells WP5213)
IL17A, IL17RA, ANO6, IL17RC, TLR4 (COVID 19 And Endothelial Cell Senescence WP5256)
CYP2C9, VDR, PPARA, NPC1L1, NR1I2, CD36, PPARD, SCARB1 (Effect Of Intestinal Microbiome On Anticoagulant Response Of Vitamin K Antagonists WP5273)
ACHE, PCYT1A, PDHA2, PDHA1, CHKA, CHAT, PEMT (Acetylcholine Synthesis WP528)
B3GALT1, B3GALT2, B3GNT5, FUT1, FUT3, FUT2 (Lacto Series Sphingolipid Metabolism WP5303)
SLC6A6, SLC15A2, CARNS1, SLC15A4 (Carnosine Metabolism Of Glial Cells WP5313)
ACSL1, CYP4F3, ALOX5, FADS2, FADS1 (Sebaleic Acid Formation And Metabolism WP5315)
RXRA, RXRB, RARG, RARB, RARA, RXRG (Vitamin A1 And A5 X Pathways WP5397)
COX8A, COX5A, CYP2C9, CYP2C8, EPHX2, GSTP1, CYP2J2 (Arachidonate Epoxygenase Epoxide Hydrolase WP678)
FMO1, FMO2, FMO3, FMO4, FMO5 (Catalytic Cycle Of Mammalian Flavin Containing Monooxygenases FMOs WP688)
SULT1A2, SULT1A1, NAT2, CYP1A2, UGT1A4, UGT1A9 (Arylamine Metabolism WP694)
AKR7A3, EPHX1, GSTM1, CYP2A13, CYP1A2, CYP3A4, AKR7A2 (Aflatoxin B1 Metabolism WP699)

Collection: WikiPathway 2023 Human
